Factor: Nucks1 (nuclear casein kinase and cyclin-dependent kinase substrate 1)
Species: Mus musculus
Database: ChIP-Atlas target genes
Method: ChIP-seq peaks within 1 kb of the transcription start site, averaged over public experiments; at most 1,000 genes are listed

Genes ranked by mean peak score (10):
- Sspn (sarcospan)
- Asmt (acetylserotonin O-methyltransferase)
- Oasl1 (2'-5' oligoadenylate synthetase-like 1)
- Vmn2r4 (vomeronasal 2, receptor 4)
- Nfatc4 (nuclear factor of activated T cells, cytoplasmic, calcineurin dependent 4)
- Noc2l (NOC2 like nucleolar associated transcriptional repressor)
- Cyp20a1 (cytochrome P450, family 20, subfamily a, polypeptide 1)
- Trnau1ap (tRNA selenocysteine 1 associated protein 1)
- Pcnt (pericentrin (kendrin))
- Pkd1 (polycystin 1, transient receptor potential channel interacting)
